Drugs and their targets in the Therapeutic Target Database (DSigDB)
Organism: Homo sapiens

CHEMBL327300: inhibitor of PDGFRA, PDGFRB
3-(3-Thienyl)quinoline: inhibitor of PDGFRA, PDGFRB
CHEMBL66786: inhibitor of PDGFRA, PDGFRB
CHEMBL89550: inhibitor of PDGFRA, PDGFRB
CHEMBL65850: inhibitor of PDGFRA, PDGFRB
CHEMBL67059: inhibitor of PDGFRA, PDGFRB
CHEMBL303704: inhibitor of PDGFRA, PDGFRB
CHEMBL304336: inhibitor of PDGFRA, PDGFRB
1-Phenyl-1H-benzoimidazole: inhibitor of PDGFRA, PDGFRB
CHEMBL302545: inhibitor of PDGFRA, PDGFRB
CHEMBL68185: inhibitor of PDGFRA, PDGFRB
CHEMBL303184: inhibitor of PDGFRA, PDGFRB
CHEMBL207483: inhibitor of PDGFRA, PDGFRB, FLT3
CHEMBL209042: inhibitor of PDGFRA, PDGFRB, FLT3
PDGF Receptor Tyrosine Kinase Inhibitor I: inhibitor of PDGFRA, PDGFRB, FLT3
Bis(1H-2-indolyl)methanone 12: inhibitor of PDGFRA, PDGFRB, FLT3
Bis(1H-2-indolyl)methanone 11: inhibitor of PDGFRA, PDGFRB, FLT3
CHEMBL210425: inhibitor of PDGFRA, PDGFRB, FLT3
CHEMBL102191: inhibitor of PDGFRB
CHEMBL225772: inhibitor of PDGFRB
CHEMBL101389: inhibitor of PDGFRB
CHEMBL327534: inhibitor of PDGFRB
CHEMBL99272: inhibitor of PDGFRB
CHEMBL98169: inhibitor of PDGFRB
CHEMBL415501: inhibitor of PDGFRB
CHEMBL175596: inhibitor of PDGFRB
CHEMBL98583: inhibitor of PDGFRB
SU 4312: inhibitor of PDGFRB
CHEMBL98155: inhibitor of PDGFRB
CHEMBL101733: inhibitor of PDGFRB
CHEMBL98798: inhibitor of PDGFRB
CHEMBL98839: inhibitor of PDGFRB
CHEMBL98584: inhibitor of PDGFRB
CHEMBL101581: inhibitor of PDGFRB
CHEMBL100765: inhibitor of PDGFRB
CHEMBL321572: inhibitor of PDGFRB
CHEMBL226183: inhibitor of PDGFRB, FLT3
CHEMBL226182: inhibitor of PDGFRB, FLT3
CHEMBL225827: inhibitor of PDGFRB, FLT3
CHEMBL225826: inhibitor of PDGFRB, FLT3
